# TG(18:4(6Z,9Z,12Z,15Z)/24:0/18:4(6Z,9Z,12Z,15Z))

Organism: Homo sapiens
Source: Harmonizome dataset HMDB Metabolites of Enzymes
Set type: metabolite
Association: protein-metabolite associations by manual literature curation
Measurement: association by literature curation

Genes (34):
- APOA1 (apolipoprotein A1)
- APOA4 (apolipoprotein A4)
- APOA5 (apolipoprotein A5)
- APOB (apolipoprotein B)
- APOC3 (apolipoprotein C3)
- APOE (apolipoprotein E)
- CD36 (CD36 molecule (CD36 blood group))
- CEL (carboxyl ester lipase)
- CES1 (carboxylesterase 1)
- CETP (cholesteryl ester transfer protein)
- CPT1A (carnitine palmitoyltransferase 1A)
- CPT1B (carnitine palmitoyltransferase 1B)
- CPT2 (carnitine palmitoyltransferase 2)
- DGAT1 (diacylglycerol O-acyltransferase 1)
- DGAT2 (diacylglycerol O-acyltransferase 2)
- LIPA (lipase A, lysosomal acid type)
- LIPC (lipase C, hepatic type)
- LIPE (lipase E, hormone sensitive type)
- LIPF (lipase F, gastric type)
- LIPG (lipase G, endothelial type)
- LPL (lipoprotein lipase)
- MGLL (monoglyceride lipase)
- MOGAT1 (monoacylglycerol O-acyltransferase 1)
- MOGAT2 (monoacylglycerol O-acyltransferase 2)
- MOGAT3 (monoacylglycerol O-acyltransferase 3)
- MTTP (microsomal triglyceride transfer protein)
- P4HB (prolyl 4-hydroxylase subunit beta)
- PLB1 (phospholipase B1)
- PNLIP (pancreatic lipase)
- PNLIPRP1 (pancreatic lipase related protein 1)
- PNLIPRP2 (pancreatic lipase related protein 2 (gene/pseudogene))
- PNPLA3 (patatin like domain 3, 1-acylglycerol-3-phosphate O-acyltransferase)
- PNPLA4 (patatin like domain 4, phospholipase and triacylglycerol lipase)
- SLC27A1 (solute carrier family 27 member 1)

Link: http://www.hmdb.ca/metabolites/HMDB55393
